# HMGN1 (high mobility group nucleosome binding domain 1)

Organism: Homo sapiens
Source: ChIP-Atlas target genes
Method: ChIP-seq peaks within 1 kb of the transcription start site, averaged over public experiments; at most 1,000 genes are listed

Genes ranked by mean peak score (1000):
PSMC4, TMEM160, HACD2, NUDT15, SLC30A5, HSPA9, YTHDC1, SRRM1, UQCRB, RBM6, CASP8, TMEM52, TOP1, SWSAP1, KCTD2, ATP5PD, NUFIP2, EID2B, COQ10B, CCM2, ASMTL, SLC3A2, OSBPL2, HBS1L, CLP1,
MRE11, ANKRD49, TSEN2, KIFC1, CNOT4, HMGCS1, CCDC32, TBC1D23, SLC33A1, RAB5B, RTL10, POLD2, KDM3A, GNB1L, SH3YL1, NPAT, NDUFA2, IK, ATM, ACP1, TCTN3, CDC50A, TMEM106B, RBMXL1, MAP3K14,
KYAT3, IFT172, SRSF10, HSPE1-MOB4, HSPE1, HSPD1, DPY30, SELENOI, ADGRF3, SRGAP2B, SLX1B, SLX1A, RBM23, RUMY4, RUMY3, BORCS7, BOLA2B, BOLA2, AHCYL1, TECR, MAP2K7, DNAJB1, NDUFA6, FAM234A, RPS13,
HDGFL2, QTRT2, NUP42, CCDC191, SIRT2, NFKBIB, WBP2, CKS2, CCNG2, TRIM46, SERTAD1, KRTCAP2, PHF14, EIF1, CYCS, CDK4, TRIM37, PGAP2, OXSM, NGLY1, FARSB, ZCCHC8, SLC35A5, NDUFV3, LMAN2L,
ATG3, USPL1, TRIP4, KDM8, HMGB1, UFM1, WDPCP, RDH11, MDH1, LOC100421372, HSPA14, CDNF, ZZEF1, LAMTOR1, CYB5D2, ARHGAP35, PDCD11, ATP5MK, XRCC1, PINLYP, NAT10, DIP2A, CYB5R4, REXO2, FAF2,
ASB8, SLC25A42, MMACHC, CCDC163, PSMB5, PPME1, DAPK3, COQ7, C2CD3, TMEM161B, TBC1D15, OS9, GTPBP6, ERAL1, DIABLO, CTDSPL2, SNRPD2, QPCTL, FMO4, DNAJA3, DNAH6, DLD, NCKAP1L, RPL22, FBRS,
DDIT4, C5orf24, MTRFR, TMCC1, PIP5K1A, EPRS1, RRAS, SAMTOR, BCL10, SPTY2D1, SLC2A11, RPS6KA5, MBTPS1, DGLUCY, CEP78, RPA2, NOMO3, NOMO2, ZNF589, TRAF7, RRP9, R3HDM2, PPP1R15A, PARP3, NOP14,
NCAPG, GRK4, EIF4A1, STX5, SEC22A, PPAT, PAICS, MRFAP1, ZNHIT6, SNRPG, RAB30, MAX, ZNF169, VMAC, TIMM21, TATDN2, RPL15, RC3H2, P3H1, NKIRAS1, NDUFA11, LUC7L2, HSD17B12, FBXO15, EEPD1,
COX14, CASP9, ATP5MC2, SFPQ, SF3B5, RBL1, PTPN4, MTREX, LMBRD1, GOLPH3L, GINS4, DHX29, ZNRF2, ZNF429, ZNF207, SPAG4, BNIP2, ALDOC, ZMAT5, UQCR10, TXNDC16, TRIT1, TMUB2, TMEM218, SFT2D3,
GPR137C, ATG4C, SUCO, RALGAPB, PPIP5K2, PANK3, SLC71A2, LINS1, ITSN1, GIN1, CRYZL1, CDK12, ASB7, THAP11, FAM76A, ABRAXAS2, ZNF526, UBXN6, SPTBN5, GNL2, DEDD2, ZNG1E, ZNG1C, WDR81, NDUFA12,
MMUT, DCUN1D5, CENPQ, CDC73, PPP2R1A, MXD1, MCM3, LSM11, KDM2A, KBTBD3, IFI27L1, GRPEL1, EXOSC5, ELOC, DDX24, CNNM2, BCKDHA, ACAA1, AASDHPPT, ZC3H15, YLPM1, SZRD1, SWI5, RAB7A, ODF2L,
NOL11, MAK16, MAGT1, LEPROT, LEPR, GOLGA2, CLASRP, BRK1, BRAP, ACAD10, SARS2, MRPS12, LIN52, GORASP2, ENDOG, EIF4B, ALDH6A1, ZNF510, USP54, SRGAP2C, SERPINI1, PDCD10, NOB1, NDUFA8, MORN5,
MOK, RUMY2, CFAP251, CAT, ASCC1, ANAPC16, UBE2S, THADA, SMARCA4, SERTAD3, RGPD8, RGPD6, RGPD5, PRPF6, PNRC1, PNPLA8, OGFOD1, NUDT21, NRBF2, MAN1B1, FUS, FHIP1B, DHX15, DHRS13, BABAM1,
STX12, SRSF4, SMC2, RBM8A, ATP5MC1, ARL2BP, ZFYVE19, RNF19B, MPV17L2, LRCH4, LDHA, GATAD2A, FBXO24, DNAJC17, ZNF324B, YIPF5, THAP9, SUPT5H, SEC31A, NDUFB5, MRPL47, LRIG2, KCTD16, FXR1, CEBPZ,
CDC25C, AGPAT4, UTP6, DHDH, CNIH4, ZSWIM1, RFC4, RCL1, PLAGL1, OTUD6B, NUP58, NAGA, MBIP, KCTD9, JMJD1C, EEF1E1, DENR, DCAF8, CEP350, CDCA2, CACUL1, CFAP418, ADAT1, THOP1, RAB10,
POLR2G, PABPN1, OSGEPL1, NME7, EIF3D, BLZF1, ZNF3, TCF19, SLC25A23, RBAK-RBAKDN, RBAK, GRAP, CPEB4, CDC27, CCHCR1, ARID4A, SUPV3L1, SLC25A32, RETSAT, RBM5, POT1, PGBD4, MSANTD4, EMC7, DNAJC21,
DCAF13, CTDP1, CAPN7, SLC25A36, SFR1, PFKFB4, GOT1, ZNF586, XAB2, TCTN1, SCYL3, RSU1, EIF3E, DNAH7, CA5B, ZNF248, ZBTB35, TSPYL4, TMEM59, MRPL48, GAR1, G2E3, FBXO8, FBXO4, DSE,
CEP44, CENPA, ZNF574, WDFY2, TPCN1, SCAMP2, S100A6, PTPN23, PREB, NEMP1, KLHL7, DRC10, HSD17B7, ZNG1B, ADNP2, ZRANB3, YARS1, TOMM40, SP1, SGO2, SEPSECS, S100PBP, RPS3A, RABIF, R3HDM1,
PRPF39, PPP1R11, PCNX4, NTAN1, NDUFS5, MYH7B, IFT57, GTF2B, GSS, GOLGB1, ELP6, EIF3CL, EIF3C, DNAJC25-GNG10, DNAJC25, DNAJB5, DMWD, COQ9, CIAPIN1, CDV3, ATG5, ZNF93, TNRC6B, TMEM208, SCAF11,
RAB3A, PRKCSH, PRDM1, PPP1CB, PBX4, PA2G4, NLRP1, MFSD8, MED21, FBXL9P, EML4, DCTN4, CENPM, ODAD3, ABHD18, WDR70, TOMM20, SERF2, FAU, CHURC1-FNTB, CHURC1, PTS, PDCD2, NUP133, NUCB1,
GOSR1, ELP5, CTDNEP1, C10orf88, ARL13B, VPS29, SOX30, SNX20, SCOC, RAD9B, RAB1B, PEBP1, PDXP, MOB1A, LTV1, GRN, COX6C, CDIPT, BCKDHB, ASXL2, TMEM9B, TMEM183A, TCTA, SSBP2, RHOA,
PRMT9, PIP4P1, PDSS2, NOLC1, N4BP2L2, MRPS30, MOSPD3, MED28, MAML2, H2AC19, H2AC18, ESYT1, EIF2S1, ATP6V1D, ATG7, AKAP8, ZNF74, TYSND1, RARS1, PRCC, PKD1, PEX3, OGA, MLF2, MCCC1,
GPBP1L1, GADD45A, CEP126, BSDC1, ADAT2, ADAMTS10, VTA1, UFC1, U2AF2, TPR, TAMM41, SHF, SEC14L1, SBDS, ODR4, NMBR, NFYB, MAPK7, LDHB, HMBS, GUF1, FLYWCH1, FARP2, CEMP1, ZNG1F,
B9D1, ZNF891, ZNF10, ZBTB21, SAMHD1, S100A13, MIB2, HPS5, HDAC6, GTF2IRD2B, GTF2H1, DAPP1, CHTOP, ATP6V1C1, ZCCHC7, STAT3, SMIM13, SLC31A1, SETDB1, RASGEF1B, PSMD3, PPP2R5D, PPP1R35, PIBF1, NUDT2,
NARF, MED13, KLHL6, KIF24, GTF2A2, GOPC, GMPPA, GMCL1, FKBP15, EID1, DIS3, COX6A1, COX5B, ZFYVE1, WDR59, SPOP, RELCH, RAPGEF6, POU2F1, PIGN, OSCAR, NPAS1, NDUFA3, LSM4, EEF1G,
DDX39A, CUTA, CREM, CDC42, ARPC2, ABLIM2, ZNF436, ZFYVE21, ZC3H11A, XRCC3, WDR89, SRP9, SGO1, NUBP1, MZF1, KIN, KIFAP3, KIF3A, HSPA13, FAM227B, DTWD1, CYP51A1, CATSPERG, BLOC1S4, ATP5F1C,
TIMM17A, OTUD3, GSK3A, ZNF669, ZNF18, XRRA1, TUBG1, TMEM161A, SRPRB, SPCS2, SH3BGR, SEC22C, RETREG3, RCBTB2, PUM3, PLK3, NKTR, MED31, MEA1, LCA5L, KLHDC3, GPN3, GLCCI1, FNBP4, FAM216A,
COPS7A, CHD6, CDIP1, C17orf100, BOD1, ZNF90, SARNP, SAFB2, SAFB, PAF1, OTULIN, ORMDL2, OGFOD2, HAUS6, EEF1AKMT4-ECE2, EEF1AKMT4, DCTN3, APC, ALG3, USO1, TXN2, SLC35A4, PCMTD1, NSRP1, GGCT,
GCFC2, FNTB, FAM185A, EXD1, CHP1, CENPI, APBB3, USP8, TIMM44, STT3A, STARD10, SPHK2, SKP2, RPS5, OTUD5, LMBRD2, LARS1, FUBP1, DNAJC11, DNAJB4, CORO7-PAM16, CORO7, ABHD16A, TOM1L2, TBCB,
STOML2, SPTBN4, SMU1, SERINC4, RRP12, POLR2I, POLR1F, NEDD9, LINC02210-CRHR1, KIF2C, IQCB1, IFRD1, HYPK, HNRNPA1, HACL1, GTPBP1, GART, EAF2, DRC3, CTH, CBX5, BTD, BLVRB, AKTIP, ZNF286A,
ZNF266, TNPO2, STAT4, SLC25A40, SLC25A26, SIKE1, RPL30, RNF8, PARS2, MRPS18B, L3MBTL2, FMC1-LUC7L2, FMC1, FBL, ETFDH, DPM2, DCTN2, DBF4, CBR4, CAMK2D, C4orf46, C11orf65, ARIH1, AP2A1, ZBTB11,
WDTC1, TTBK2, SNAPC5, SF3B6, SF1, PRPF4, PPM1G, PEX6, PDPR, MRNIP, KLHL32, KLF9, HMG20B, HIRIP3, GALK2, FAM228B, COPS2, CNDP2, CDC26, BRMS1L, BIRC3, ADI1, ABI1, ZNF830, VPS4B,
TYW1, TMEM115, TINF2, PRPF8, NECAP1, MRPS15, MACO1, KIAA1191, ERCC6, DUSP11, CCT6B, BCLAF1, ALDH4A1, AGGF1, ABT1, ZSCAN32, ZNF226, ZNF174, UBR2, TRAFD1, TOMM7, SRP72, RTN4, RSL24D1, RHEB,
NXF1, MSL2, METAP1, ISOC2, CFAP36, CARNMT1, CALU, ATL3, ASF1B, AKT2, ZNF823, UBE2D3, TCAF2, SNUPN, SCYL2, RANGAP1, PCNX2, NDUFAF6, MBD4, LENG1, IFT122, HSPA2, DEPDC4, CRB1, CDK5RAP3,
CC2D1B, BLM, ADSS2, ABCF3, ZNF576, ZFAND3, TRAPPC8, TMEM91, UQCC5, SHMT1, SERP1, RPL21, PMM1, NAPA, MRPL4, MAP3K3, IRGQ, IP6K2, HAX1, FBXL12, EIF2A, B9D2, ZNF700, TYW1B, TFG,
SRGAP2, SPRYD4, SETD3, NEURL4, MTR, KXD1, RUMY1, ERCC1, EIF4A3, DAAM1, CCNK, ARL6IP1, WDR4, IFT56, THAP5, SPTLC1, RWDD2A, RBPJ, PGM3, NUP214, NFX1, NAF1, MZT1, KPNA5, ING3,
HNRNPU, GPHN, EIF4G2, DYRK1B, DOP1B, DNAJB9, DDX46, CKAP2, CHCHD3, C9orf85, BORA, AQR, ABHD17B, YPEL5, TRIM52, TAF10, RFC1, PRRC1, PRMT1, PCF11, IKBIP, ENO1, CHLSN, APAF1, SELENOK,
RNF20, PFKM, NXPE3, NUP54, NRL, MAP1LC3B, IFT140, HIBCH, GNB2, FBXO31, FAM32A, DDX19A, DDX18, DCAF11, CRAMP1, CD55, BRSK2, ZNF81, ZNF563, TXNL1, TXNDC11, TADA1, SLC35B4, RPS28, RPL37A,
RPGRIP1L, PEAK1, NFE2L2, NDUFB4, NDUFA7, NAA50, MRPL54, IPO13, HMG20A, FTO, EFHC1, CALCOCO1, ATP6V1A, AP3D1, AKAP13, TRMO, SLC16A13, SDR39U1, RBIS, PCBP2, MTOR, MSMO1, IFNAR1, ZNG1A, ABCC10,
ZNF785, VPS35, TMEM248, STARD3NL, SRSF1, SP2, RSPH1, PGM2L1, MIEF1, MAD2L1, DUSP18, DNAJC1, BOLA2-SMG1P6, BBS9, UGP2, TTLL5, TMBIM6, STAT2, RPLP0, RANBP2, PCNX3, OCIAD1, MTFR2, MAD1L1, LOC730183
